# nuclear type mitochondrial complex I deficiency 13

Organism: Drosophila melanogaster
Source: Alliance of Genome Resources disease annotations
Evidence codes: IEA electronic annotation

A nuclear type mitochondrial complex I deficiency that has material basis in homozygous or compound heterozygous mutation in the NDUFA2 gene on chromosome 5q31.3.

Associated genes (1):
- ND-B8 (NADH dehydrogenase (ubiquinone) B8 subunit): implicated via orthology, IEA based on NDUFA2 (Hsa)

Identifier: DOID:0112076
Synonyms: MC1DN13; NDUFA2-related condition
Parent terms: is a autosomal recessive disease; is a nuclear type mitochondrial complex I deficiency
